GO term: Golgi vesicle transport
Species: Gallus gallus
Database: Gene Ontology annotations
Description: The directed movement of substances into, out of or within the Golgi apparatus, mediated by vesicles.
Identifier: GO:0048193
Parent terms: is a vesicle-mediated transport
Child terms with annotated genes: endoplasmic reticulum to Golgi vesicle-mediated transport (77); retrograde vesicle-mediated transport, Golgi to endoplasmic reticulum (35); intra-Golgi vesicle-mediated transport (26); post-Golgi vesicle-mediated transport (74); early endosome to Golgi transport (10); late endosome to Golgi transport (2); COPI-coated vesicle budding (4); Golgi vesicle budding (4); Golgi vesicle fusion to target membrane (1); vesicle fusion with Golgi apparatus (8); recycling endosome to Golgi transport (2)
Aspect: biological process
Evidence codes: IBA biological aspect of ancestor; IEA electronic annotation

Genes annotated directly: involved in, IBA (5):
SPIRE1L SPIRE1 VPS51 SPIRE2 GOLGA4

Genes annotated directly: involved in, IEA (11):
CCDC91, GOLGA5, PRKD1, STX10, TMED10, TRAPPC10, TRAPPC3, TRAPPC3L, TRAPPC5, TRAPPC6A, USO1

Further genes annotated to more specific terms (183):
GOLGA7, YIPF7, HTT, AP1AR, KRT18, ANK3, AP3D1, SNX1, GOSR2, RAB26, STX17, BLZF1, MAPK15, AP3S2, A0A8V1A7Z6, YIPF4, NBAS, KDELR2, GGA3, RAB10, COPZ1, LMAN2L, OPTN, SEC22C, A0A8V1ABB1,
GOSR1, GCC2, STEEP1, TRAPPC11, SNX8, SEC23IP, GCOG8, LAMP1, SEC16B, ERGIC1, IGF2R, EXOC6B, TMF1, CUL3, ARCN1, NRBP1, RAB43, COG2, UVRAG, EXOC2, PEF1, PREPL, TMEM115, KDELR3, TMED3,
TMED11, RABEP1, COG6, VTI1A, ANKFY1, ZW10, SEC22B, COPB2, C16orf62, TRIP11, PITPNB, COPB1, RUFY1, BICD2, SAR1A, SPTBN1, RP2, SYS1, AP1G1, SORL1, UHRF1BP1L, SEC24C, DOPEY2, COG4, RAB14,
LOC422308, LLGL2, STEAP2, MPPE1, VAMP7, AP1M1, ARFGEF2, STXBP5L, RBSN, AP4M1, M6PR, BNIP1, EXOC6, TMED6, ARF3, BCAP29, VAPB, SURF4, GBF1, SEC24B, CCDC93, SEC31A, TRAPPC2L, AP3M1, SCFD1,
STX18, EXOC1, GLTP, DOP1B, TRAPPC4, GGA1, AMN, TRAPPC2, SEC24A, EXOC8, GOLT1A, RER1, GAK, COG7, ARF1, SORT1, AP2M1, CD81, VTI1B, RAB33B, EXOC4, EHD3, SEC31B, TMED7, GOLPH3,
KLHL20, LMAN2, PREB, SGSM2, WHAMM, RAB34, TFG, TBC1D20, RAB31, RABIF, TRAPPC12, GOLPH3L, COG1, TBC1D14, ATP9B, LRRK2, YIF1B, NSF, TMED2, COPA, COPG2, RAB6A, AP3M2, YKT6, PHAF1,
SEC23A, COMMD1, LLGL1, YIPF6, SORCS1, RAB11FIP3, COG3, ERGIC2, SEC22A, COG5, ANK1, ERGIC3, ARFGAP2, AP3S1, RINT1, SEC24D, SEC16A, MYO1B, LAPTM5, PDCD6, YIPF5, MIA2, ACBD3, PSMD14, EPS15,
MIA3, GOLT1B, GGA2, ATP9A, CORO7, COPE, SEC23B, SPAST
